congenital muscular dystrophy-dystroglycanopathy type A12
Rattus norvegicus, Alliance of Genome Resources disease annotations

A congenital muscular dystrophy-dystroglycanopathy type A that has material basis in homozygous or compound heterozygous mutation in POMK on 8p11.21.

Identifier: DOID:0111235
Synonyms: congenital muscular dystrophy-dystroglycanopathy with brain and eye anomalies type A12; MDDGA12; muscular dystrophy-dystroglycanopathy (congenital with brain and eye anomalies), type A, 12; Walker-Warburg syndrome or muscle-eye-brain disease, POMK-related
Parent terms: is a congenital muscular dystrophy-dystroglycanopathy type A
Evidence codes: IEA electronic annotation

Associated genes (1):
- Pomk (protein-O-mannose kinase): implicated via orthology, IEA based on POMK (Hsa)
